Organism: Caenorhabditis elegans
Source: Alliance of Genome Resources disease annotations
Evidence codes: IEA electronic annotation

Associated genes (1):
- lin-59 (putative histone-lysine N-methyltransferase lin-59): implicated via orthology, IEA based on ASH1L (Hsa)

Disease: autosomal dominant intellectual developmental disorder 52
An autosomal dominant intellectual developmental disorder that has material basis in heterozygous mutation in the ASH1L gene on chromosome 1q22.
Identifier: DOID:0080231
Synonyms: ASH1L-RELATED CONDITION; ASH1L-RELATED DISORDER; ASH1L-RELATED NEURODEVELOPMENTAL DISORDERS; autosomal dominant mental retardation 52; INTELLECTUAL DISABILITY, AUTOSOMAL DOMINANT 52; MRD52
Parent terms: is a autosomal dominant intellectual developmental disorder
